Organism: Bos taurus
Source: Gene Ontology annotations
Aspect: biological process
Evidence codes: IEA electronic annotation

Genes annotated directly (3):
- GRIK3: involved in, IEA
- GRIN2A: involved in, IEA
- SLC1A1 (solute carrier family 1 member 1): involved in, IEA

Further genes annotated to more specific terms (29):
ADRB2 CDK5R1 FYN GRIA1 GRIA2 GRIA3 GRIA4 GRID2 GRIK4 GRIK5 GRIN1 GRIN2B GRIN2C GRIN2D GRIN3A GRIN3B GRM1 GRM2 GRM3 GRM4 GRM5 GRM6 GRM7 GRM8 HOMER1
HOMER2 HOMER3 TRPM1 VASP

GO term: glutamate receptor signaling pathway
The series of molecular signals initiated by the binding of glutamate to its receptor on the surface of a target cell, and ending with the regulation of a downstream cellular process, e.g. transcription.
Identifier: GO:0007215
Synonyms: glutamate signaling pathway; glutamate signalling pathway
Parent terms: is a cell surface receptor signaling pathway
Child terms with annotated genes: G protein-coupled glutamate receptor signaling pathway (15); ionotropic glutamate receptor signaling pathway (17)
